GO term: procollagen galactosyltransferase activity
Species: Xenopus laevis
Database: Gene Ontology annotations
Description: Catalysis of the reaction: UDP-galactose + procollagen 5-hydroxy-L-lysine = UDP + procollagen 5-(D-galactosyloxy)-L-lysine.
Identifier: GO:0050211
Parent terms: is a UDP-galactosyltransferase activity; is a catalytic activity, acting on a protein
Aspect: molecular function
Evidence codes: IEA electronic annotation; ISS sequence or structural similarity

Genes annotated directly (3):
- colgalt2.L (collagen beta(1-O)galactosyltransferase 2 L homeolog): enables, IEA
- colgalt1.L (collagen beta(1-O)galactosyltransferase 1 L homeolog): enables, IEA; ISS
- colgalt1.S (collagen beta(1-O)galactosyltransferase 1 S homeolog): enables, IEA; ISS
